ABaraapppa
Caenorhabditis elegans, WormBase anatomy annotations

embryonic cell

Identifier: WBbt:0005885
Parent terms: is a embryonic cell

Genes expressed here (3):
- egl-18 (Putative transcription factor egl-18): WBPaper00004833
- elt-6 (Transcription factor elt-6): WBPaper00004833
- hcp-3 (Histone H3-like centromeric protein hcp-3): uncertain, WBPaper00005281

Genes expressed here: WBPaper00040986 (11):
B0310.2, ceh-21, dhhc-10, dpy-31, eef-1A.1, fkh-4, lsy-27, nhr-49, rad-54.L2, saeg-2, zip-8
